Organism: Danio rerio
Source: Gene Ontology annotations
Aspect: cellular component
Evidence codes: IBA biological aspect of ancestor

Genes annotated directly (2):
- rad17 (RAD17 checkpoint clamp loader component): is active in, IBA
- rif1 (replication timing regulatory factor 1): is active in, IBA

Further genes annotated to more specific terms (8):
terf2 ten1 acd stn1 tinf2 ctc1 zgc:113263 terf2ip

GO term: chromosome, telomeric repeat region
A complex of DNA and protein that seals the end of a chromosome. The telomeric repeat DNA consists of simple tandemly repeated sequences specific for each species. Typically one strand is G-rich and the other C-rich. The G-rich strand forms a 3'-terminal overhang, the length of which varies with species. The single strand overhang is bound by a variety of proteins, including telomere capping proteins that bind to the single-stranded DNA and seal the telomeric loop.
Identifier: GO:0140445
Parent terms: is a chromosome, telomeric region
Child terms with annotated genes: telomere cap complex (8)
